utilization of iron source: decreased (hemoglobin)
Candida albicans SC5314, Candida Genome Database phenotype annotations

Parent terms: is a utilization of iron source: decreased

Genes whose perturbation gives this phenotype (21):
- RBT5 (Rbt5p): null, heterozygous diploid, classical genetics, YPD plus ferrozine medium PMID:15306022
- VPS36 (ESCRT-II subunit protein): null, homozygous diploid, classical genetics PMID:36084128
- FRP1 (Frp1p): null, homozygous diploid, classical genetics, 1 mM bathophenanthroline disulfonate (BPS), an iron chelator PMID:36200752
- VPS23 (ubiquitin-binding ESCRT-I subunit protein): null, homozygous diploid, classical genetics PMID:36084128
- CSU57: null, homozygous diploid, classical genetics PMID:36084128
- FLC2 (flavin adenine dinucleotide transporter): null, homozygous diploid, classical genetics PMID:36084128
- CAALFM_C406240WA (uncharacterized protein): null, homozygous diploid, classical genetics PMID:36084128
- RIM21 (Rim21p): null, homozygous diploid, classical genetics PMID:36084128
- C3_04600C_A: null, homozygous diploid, classical genetics PMID:36084128
- CAALFM_CR06690CA (2',3'-cyclic-nucleotide 3'-phosphodiesterase): null, homozygous diploid, classical genetics PMID:36084128
- FRP2 (Frp2p): null, homozygous diploid, classical genetics, 1 mM bathophenanthroline disulfonate (BPS), an iron chelator PMID:36200752; null, homozygous diploid, classical genetics PMID:36084128
- RIM9 (Rim9p): null, homozygous diploid, classical genetics PMID:36084128
- RIM101 (alkaline-responsive transcriptional regulator): null, homozygous diploid, classical genetics PMID:36084128
- RTG3 (Rtg3p): null, homozygous diploid, classical genetics PMID:36084128
- RIM8 (Rim8p): null, homozygous diploid, classical genetics PMID:36084128
- DFG16 (Dfg16p): null, homozygous diploid, classical genetics PMID:36084128
- RIM20 (Rim20p): null, homozygous diploid, classical genetics PMID:36084128
- ZCF20 (Zcf20p): null, homozygous diploid, classical genetics PMID:36084128
- MSH6 (mismatch repair ATPase): null, homozygous diploid, classical genetics PMID:36084128
- RIM13 (Rim13p): null, homozygous diploid, classical genetics PMID:36084128
- MRP2 (mitochondrial 37S ribosomal protein uS14m): null, homozygous diploid, classical genetics PMID:36084128
